# one-carbon metabolic process

Organism: Nakaseomyces glabratus CBS 138
Source: Gene Ontology annotations
Aspect: biological process
Evidence codes: IEA electronic annotation

The chemical reactions and pathways involving the transfer of one-carbon units in various oxidation states.

Genes annotated directly (1):
- CAGL0K00913g: acts upstream of or within, IEA

Further genes annotated to more specific terms (2):
- SHM1 (glycine hydroxymethyltransferase SHM1)
- SHM2 (glycine hydroxymethyltransferase SHM2)

Identifier: GO:0006730
Synonyms: one carbon metabolic process; one carbon metabolism; one-carbon metabolism; one-carbon transfer metabolic process; one-carbon transfer metabolism
Parent terms: is a small molecule metabolic process
Child terms with annotated genes: tetrahydrofolate interconversion (2)
